Kupffer cell, Liver
Mus musculus, CellMarker 2.0

Cell Ontology: CL:0000091
Papers: Kupffer cells promote hepatic steatosis via interleukin-1beta-dependent suppression of peroxisome proliferator-activated receptor alpha activity. Hepatology (Baltimore, Md.) 2010 (PMID 20054868) | Single-cell spatial reconstruction reveals global division of labour in the mammalian liver. Nature 2017 (PMID 28166538) | Understanding the Heterogeneity of Resident Liver Macrophages. Frontiers in immunology 2019 (PMID 31803196) | Transcriptional Dynamics of Hepatic Sinusoid-Associated Cells After Liver Injury. Hepatology (Baltimore, Md.) 2020 (PMID 32145072) | The haemochromatosis gene Hfe and Kupffer cells control LDL cholesterol homeostasis and impact on atherosclerosis development. European heart journal 2020 (PMID 32227235) | Network analysis of transcriptomic diversity amongst resident tissue macrophages and dendritic cells in the mouse mononuclear phagocyte system. PLoS biology 2020 (PMID 33031383) | Perivenous Stellate Cells Are the Main Source of Myofibroblasts and Cancer-Associated Fibroblasts Formed After Chronic Liver Injuries. Hepatology (Baltimore, Md.) 2021 (PMID 33817801) | Identification of a Kupffer cell subset capable of reverting the T cell dysfunction induced by hepatocellular priming. Immunity 2021 (PMID 34469774)
Tissue: Liver
Condition: normal

Marker genes (19):
- Adgre1 (adhesion G protein-coupled receptor E1): reported as F4/80; experiment (PMID 20054868, 32145072, 33817801, 35134346); review (PMID 31803196)
- C1qa (complement component 1, q subcomponent, alpha polypeptide): experiment (PMID 34900395)
- C1qc (complement component 1, q subcomponent, C chain): experiment (PMID 34900395)
- Cd5l (CD5 antigen-like): experiment (PMID 33031383, 34900395)
- Cd68 (CD68 antigen): experiment (PMID 20054868)
- Clec4f (C-type lectin domain family 4, member f): review (PMID 31803196)
- Csf1r (colony stimulating factor 1 receptor): experiment (PMID 34469774, 35134346)
- Esam (endothelial cell-specific adhesion molecule): review (PMID 35021063)
- Fcgr1 (Fc receptor, IgG, high affinity I): reported as CD64; review (PMID 31803196)
- Fcna (ficolin A): experiment (PMID 34900395)
- Irf7 (interferon regulatory factor 7): single-cell sequencing (PMID 28166538)
- Itgam (integrin alpha M): review (PMID 31803196)
- Ly6c1 (lymphocyte antigen 6 family member C1): review (PMID 31803196)
- Lyz2 (lysozyme 2): experiment (PMID 34469774)
- MHCII: review (PMID 31803196)
- Mrc1 (mannose receptor, C type 1): reported as CD206; review (PMID 35021063)
- Spic (Spi-C transcription factor (Spi-1/PU.1 related)): single-cell sequencing (PMID 28166538)
- Timd4 (T cell immunoglobulin and mucin domain containing 4): reported as Tim4; experiment (PMID 34900395); review (PMID 31803196)
- Vsig4 (V-set and immunoglobulin domain containing 4): experiment (PMID 32145072, 33031383, 34900395)
